GO term: actin filament bundle organization
Species: Candidozyma auris
Database: Gene Ontology annotations
Description: A process that results in the assembly, arrangement of constituent parts, or disassembly of an actin filament bundle.
Identifier: GO:0061572
Parent terms: is a actin filament organization
Child terms with annotated genes: actin filament bundle assembly (2); actin filament bundle distribution (2); formin-nucleated actin cable organization (2)
Aspect: biological process
Evidence codes: IEA electronic annotation

Genes annotated directly (2):
- B9J08_003471: acts upstream of or within, IEA
- B9J08_000492: acts upstream of or within, IEA

Further genes annotated to more specific terms (2):
B9J08_001432, B9J08_004935
